GO term: KICSTOR complex
Species: Gallus gallus
Database: Gene Ontology annotations
Description: A protein complex that regulates the TORC1 signaling pathway in response to nutrients. The KICSTOR complex is composed of KPTN, ITFG2, C12orf66 and SZT2.
Identifier: GO:0140007
Parent terms: is a protein-containing complex
Aspect: cellular component
Evidence codes: IBA biological aspect of ancestor; IEA electronic annotation; ISS sequence or structural similarity

Genes annotated directly (4):
- ITFG2 (integrin alpha FG-GAP repeat containing 2): part of, IBA; IEA
- KICS2 (KICSTOR subunit 2): part of, IBA; IEA
- KPTN (kaptin, actin binding protein): part of, ISS; IBA; IEA
- SZT2 (seizure threshold 2 homolog (mouse)): part of, IBA; IEA
